positive regulation of myeloid cell differentiation
Danio rerio, Gene Ontology annotations

Any process that activates or increases the frequency, rate or extent of myeloid cell differentiation.

Identifier: GO:0045639
Synonyms: up regulation of myeloid cell differentiation; up-regulation of myeloid cell differentiation; upregulation of myeloid cell differentiation
Parent terms: is a positive regulation of cell differentiation; is a regulation of myeloid cell differentiation
Regulates: positively regulates myeloid cell differentiation
Child terms with annotated genes: positive regulation of myeloid leukocyte differentiation (2); positive regulation of erythrocyte differentiation (1); positive regulation of megakaryocyte differentiation (2)
Aspect: biological process
Evidence codes: IEA electronic annotation; IMP mutant phenotype

Genes annotated directly (2):
- csf3a (colony stimulating factor 3 (granulocyte) a): involved in, IEA
- stat5a (signal transducer and activator of transcription 5a): acts upstream of or within, IMP PMID:16459186

Further genes annotated to more specific terms (5):
ddx46, tmem64, runx1, mturn, pithd1
